Gene list: ZBTB20-AS4
Species: Homo sapiens
Database: Enrichr library lncHUB lncRNA Co-Expression
Set type: genes whose expression correlates most with the named gene across public RNA-seq samples
Resource: https://amp.pharm.mssm.edu/lnchub/

Genes (100):
ABI2 ADAM20 ADAM22 AKAP11 APC ASB14 ASH1L BAZ2B BDP1 BLTP1 C11orf65 C21orf140 CARF CCSER2 CDR1 CHD2 CHD9 CLASP2 CNOT4 DNAJC18 DOP1A DPP8 ELK4 ERCC6L2 FAM168A
FAM184B FCHSD2 GALNT13 GATAD2B GPATCH2L GPR52 GPR75 HIPK2 HMBOX1 INO80D JMJD1C KCNRG KMT2A KMT2C KMT2E LOC102723451 LRRTM2 LRRTM3 MBD5 MKLN1 NCOA1 NF1 NFAT5 OCLM OPHN1
OR51C1 OR52B6 OR52H1 PBOV1 PHC3 POU5F2 PRSS48 PURA RALGAPA1 RFTN2 RFX7 RUFY2 RUFY3 SBF2 SCAPER SHOC1 SHPRH SPDYE16 SPDYE5 SPIN2A TAOK1 TAS2R13 TAS2R19 TAS2R3 TAS2R30
TAS2R4 TCF12 TNRC6B TTBK2 TTC3 UBN2 USF3 VPS13B WDFY3 YAF2 YLPM1 ZBTB20 ZC3H12B ZC3H6 ZEB1 ZFP3 ZNF483 ZNF493 ZNF510 ZNF555 ZNF619 ZNF621 ZNF708 ZNF782 ZNF852
